Organism: Homo sapiens
Source: Probes & Drugs

Targets (4):
- NOD1 (nucleotide binding oligomerization domain containing 1): biochemical pActivity 6.64; cellular pActivity 6.82
- RORC (RAR related orphan receptor C): biochemical pActivity 5.12
- NOD2 (nucleotide binding oligomerization domain containing 2): cellular pActivity 6.4
- TNF (tumor necrosis factor): biochemical pActivity 6.35

Compound: PD119389
